Set: arl3l2
Species: Danio rerio
Database: FishEnrichr library GO Biological Process 2018
Set type: genes annotated to a Gene Ontology biological process

Genes (53):
- ak5 (adenylate kinase 5)
- arl13b (ARF like GTPase 13B)
- arl3b (ARF like GTPase 3b)
- arl6 (ARF like GTPase 6)
- atg2b (autophagy related 2B)
- atg9a (ATG9 autophagy related 9 homolog A (S. cerevisiae))
- atg9b (autophagy related 9B)
- cdc42 (cell division cycle 42)
- cdk20 (cyclin dependent kinase 20)
- cfap298 (cilia and flagella associated protein 298)
- cibar1 (CBY1 interacting BAR domain containing 1)
- ddx6 (DEAD-box helicase 6)
- dnmbp (dynamin binding protein)
- ehd1a (EH domain containing 1a)
- ehd1b (EH domain containing 1b)
- fgfr2 (fibroblast growth factor receptor 2)
- fibpb (FGF1 intracellular binding protein b)
- fto (FTO alpha-ketoglutarate dependent dioxygenase)
- gmnn (geminin DNA replication inhibitor)
- hs3st1l2 (heparan sulfate (glucosamine) 3-O-sulfotransferase 1-like 2)
- hs3st3l (heparan sulfate (glucosamine) 3-O-sulfotransferase 3-like)
- ift88 (intraflagellar transport 88 homolog)
- lrrc61 (leucine rich repeat containing 61)
- lsm3 (LSM3 homolog, U6 small nuclear RNA and mRNA degradation associated)
- lsm4 (LSM4 homolog, U6 small nuclear RNA and mRNA degradation associated)
- mak (male germ cell-associated kinase)
- mkks (MKKS centrosomal shuttling protein)
- obscnb (obscurin, cytoskeletal calmodulin and titin-interacting RhoGEF b)
- pgm5 (phosphoglucomutase 5)
- rer1 (retention in endoplasmic reticulum sorting receptor 1)
- rpgrb (retinitis pigmentosa GTPase regulator b)
- septin7a (septin 7a)
- septin7b (septin 7b)
- septin8a (septin 8a)
- septin8b (septin 8b)
- si:ch1073-143l10
- si:ch211-103b1
- si:ch211-185a18
- si:ch211-282j17
- si:ch211-285c6
- si:dkey-165a24
- slc12a8 (solute carrier family 12 member 8)
- smo (smoothened, frizzled class receptor)
- tekt1 (tektin 1)
- tekt2 (tektin 2)
- tekt3 (tektin 3)
- tekt4 (tektin 4)
- tmem67 (transmembrane protein 67)
- tsc1a (TSC complex subunit 1a)
- tubb4bb (tubulin, beta 4B class IVbb)
- wdr5 (WD repeat domain 5)
- zgc:112294 (zgc:112294)
- zgc:172075 (zgc:172075)
